AVAR
Caenorhabditis elegans, WormBase anatomy annotations

Ventral cord interneuron, synapses onto VA, DA, and AS motor neurons; formerly called alpha

Identifier: WBbt:0003869
Parent terms: is a lateral ganglion right neuron; is a AVA; is a head neuron; is a embryonic cell

Genes expressed here (81):
- acc-1 (Acetylcholine-gated chloride channel subunit acc-1;Ligand-gated ion channel 50): WBPaper00049020
- ace-2 (Carboxylic ester hydrolase): WBPaper00049020
- acr-15 (Acetylcholine receptor subunit alpha-type acr-15): WBPaper00028761 | enriched, WBPaper00061340
- acr-16 (Acetylcholine receptor subunit alpha-type acr-16): WBPaper00028761 | enriched, WBPaper00061340
- acr-18 (AcetylCholine Receptor): WBPaper00042229
- add-1 (Adducin-related protein 1;Class II aldolase/adducin N-terminal domain-containing protein): WBPaper00040733 | enriched, WBPaper00061340
- ast-1 (Transcription factor ast-1): WBPaper00027206
- avr-14 (Ig-like domain-containing protein;Neurotransmitter-gated ion-channel ligand-binding domain-containing protein): enriched, WBPaper00061340 | partial, WBPaper00065964
- cam-1 (Tyrosine-protein kinase receptor cam-1): WBPaper00003851
- cank-26 (Cilia- and flagella-associated protein 157): WBPaper00024994 | enriched, WBPaper00061340
- ceh-44 (Homeobox protein cut-like ceh-44): WBPaper00060123 | enriched, WBPaper00061340
- ceh-48 (One cut domain family member): WBPaper00060123 | enriched, WBPaper00061340
- cho-1 (High-affinity choline transporter 1): WBPaper00049020
- clr-1 (Receptor-type tyrosine-protein phosphatase;protein-tyrosine-phosphatase): WBPaper00054460
- cni-1 (Protein cornichon homolog 1): WBPaper00044271
- crh-1 (CREB homolog crh-1): WBPaper00057205
- csk-1 (Serine-threonine/tyrosine-protein kinase catalytic domain-containing protein;Tyrosine-protein kinase csk-1): WBPaper00005681
- dbl-1 (Protein dbl-1): WBPaper00041590 | enriched, WBPaper00061340
- dop-3 (Dopamine receptor 3): WBPaper00060815
- fax-1 (Nuclear hormone receptor family member fax-1): WBPaper00026828 | enriched, WBPaper00061340
- flp-1 (SQPNFLRF-amide): WBPaper00003193; WBPaper00024197
- flp-18 (SVPGVLRF-amide 3): WBPaper00006174; WBPaper00024197; WBPaper00060815; 1 more | enriched, WBPaper00061340
- flp-22 (SPSAKWMRF-amide 3): WBPaper00024197
- frpr-16 (G-protein coupled receptors family 1 profile domain-containing protein): WBPaper00061871
- frpr-5 (G-protein coupled receptors family 1 profile domain-containing protein;G_PROTEIN_RECEP_F1_2 domain-containing protein): WBPaper00062108 | enriched, WBPaper00061340
- gab-1 (Gamma-aminobutyric acid receptor subunit beta): WBPaper00050266
- glr-1 (Glutamate receptor 1): WBPaper00004567; WBPaper00002308; WBPaper00060815 | enriched, WBPaper00061340 | partial, WBPaper00065964
- glr-2 (Glutamate receptor 2): WBPaper00004567; WBPaper00024385; WBPaper00060815 | enriched, WBPaper00061340
- glr-4 (GLutamate Receptor family (AMPA)): WBPaper00004567; WBPaper00060815
- glr-5 (GLutamate Receptor family (AMPA)): WBPaper00004567
- got-1.2 (Aspartate aminotransferase, cytoplasmic): WBPaper00054184
- gpa-14 (Guanine nucleotide-binding protein alpha-14 subunit): WBPaper00003465
- grk-2 (G protein-coupled receptor kinase 2): WBPaper00053144
- grld-1 (RRM domain-containing protein): WBPaper00037743
- ilys-4 (lysozyme): uncertain, WBPaper00049981
- inx-7 (Innexin;Innexin-7): WBPaper00034741
- kel-8 (BACK domain-containing protein;BTB domain-containing protein;Kelch-like protein 8): WBPaper00027017
- kvs-3 (BTB domain-containing protein): WBPaper00060702
- kvs-4 (BTB domain-containing protein;putative voltage-gated potassium channel subunit kvs-4): WBPaper00060702
- lag-2 (Protein lag-2): WBPaper00038400
- lgc-37 (Ligand-Gated ion Channel): WBPaper00050266
- lgc-58 (Ligand-Gated ion Channel): WBPaper00015370
- lin-11 (Protein lin-11): WBPaper00004906; WBPaper00060123 | enriched, WBPaper00061340
- lin-29 (C2H2-type domain-containing protein;Zinc finger transcription factor lin-29): WBPaper00055982
- lin-41 (Protein lin-41): WBPaper00061922
- magi-1 (Guanylate kinase;Membrane-associated guanylate kinase, WW and PDZ domain-containing protein 2;PDZ domain-containing protein): WBPaper00032939; WBPaper00034656 | enriched, WBPaper00061340
- mps-2 (MiRP K channel accessory Subunit): WBPaper00060702 | enriched, WBPaper00061340
- msi-1 (RNA-binding protein Musashi homolog 1): WBPaper00045009
- nhr-66 (Nuclear hormone receptor family member nhr-66): WBPaper00060702
- nhr-67 (Nuclear hormone receptor family member nhr-67): WBPaper00035106
- nmr-1 (LITAF domain-containing protein): WBPaper00004567; WBPaper00004836; WBPaper00060815 | enriched, WBPaper00061340 | partial, WBPaper00065964
- nmr-2 (Ionotropic glutamate receptor C-terminal domain-containing protein;PBPe domain-containing protein): WBPaper00004567 | enriched, WBPaper00061340
- npr-4 (G-protein coupled receptors family 1 profile domain-containing protein): WBPaper00033064
- pef-1 (Serine/threonine-protein phosphatase with EF-hands pef-1): WBPaper00004766
- pept-3 (Peptide transporter 3): WBPaper00003971
- pnc-1 (nicotinamidase): WBPaper00045161
- rig-1 (neuRonal IGCAM): WBPaper00033047
- rig-3 (Neuronal immunoglobulin domain-containing protein rig-3): WBPaper00033047
- rig-6 (Contactin rig-6): WBPaper00033047 | enriched, WBPaper00061340
- sax-3 (Protein sax-3): WBPaper00002997; WBPaper00060815
- src-1 (Tyrosine protein-kinase src-1): WBPaper00005681
- tax-6 (Serine/threonine-protein phosphatase 2B catalytic subunit): WBPaper00005148
- twk-2 (Potassium channel domain-containing protein): WBPaper00064001 | enriched, WBPaper00061340
- twk-40 (Potassium channel domain-containing protein): WBPaper00064001 | enriched, WBPaper00061340
- ubr-1 (E3 ubiquitin-protein ligase ubr-1): WBPaper00054184
- unc-103 (Cyclic nucleotide-binding domain-containing protein;Potassium voltage-gated channel unc-103): WBPaper00005799
- unc-116 (Kinesin heavy chain): WBPaper00044618
- unc-17 (Vesicular acetylcholine transporter unc-17): WBPaper00049020 | enriched, WBPaper00061340
- unc-29 (Acetylcholine receptor subunit beta-type unc-29): WBPaper00042229
- unc-3 (Transcription factor unc-3): WBPaper00049020 | enriched, WBPaper00061340
- unc-36 (Voltage-dependent calcium channel unc-36): WBPaper00027747
- unc-42 (Homeobox protein unc-42): WBPaper00003555; WBPaper00049020; WBPaper00060123; 1 more | enriched, WBPaper00061340
- unc-49 (Gamma-aminobutyric acid receptor subunit beta;Neur_chan_memb domain-containing protein;Neurotransmitter-gated ion-channel ligand-binding domain-containing protein;Neurotransmitter-gated ion-channel transmembrane domain-containing protein;uncharacterized protein): WBPaper00060485
- unc-6 (Netrin unc-6): WBPaper00002378; WBPaper00053702
- unc-7 (Innexin;Innexin unc-7): WBPaper00034741; WBPaper00060250
- unc-8 (Degenerin unc-8): WBPaper00002646
- unc-80 (Protein unc-80): WBPaper00064001 | enriched, WBPaper00061340
- unc-9 (Innexin;Innexin unc-9): WBPaper00034741
- vem-1 (Protein vem-1): WBPaper00024484
- wrk-1 (Ig-like domain-containing protein): WBPaper00033047
- zag-1 (Zinc finger E-box-binding homeobox protein zag-1): WBPaper00055360; WBPaper00060123

Genes expressed here: WBPaper00060123 (15):
alr-1 ceh-100 ceh-18 ceh-21 ceh-30 ceh-38 ceh-39 ceh-41 ceh-58 ceh-74 ceh-82 ceh-88 ceh-89 nsy-7 zfh-2

Genes expressed here: enriched, WBPaper00061340 (275):
nlp-14 nlp-21 mxl-3 C32D5.4 kap-1 C17E4.19 Y64G10A.7 F08C6.5 F15G9.1 F46C5.4 Y17G9B.11 B0395.3 F35A5.8 C29H12.6 T23F2.3 C11H1.7 knl-1 magu-3 lin-5 E02A10.3 F07C6.6 sng-1 pamn-1 uev-1 cpd-2
T19D12.9 tbx-2 W07A12.8 Y17G9B.2 F32D1.3 R07E3.7 gpr-158 lntl-1 F38G1.3 ZC443.4 R02F2.1 unc-41 blos-9 asp-9 ccdc-149 Y71G12B.18 T23F2.4 F25E5.16 mocs-1 atgp-1 kin-1 F11C1.7 Y57G11C.22 ZK287.1 F54C1.6
twk-37 C13F10.1 F15G9.6 btbz-2 gakh-1 mbl-1 ZK742.6 F36H1.3 F53A2.11 nhr-154 W03F9.4 unc-104 ben-1 unk-1 lon-2 R07A4.2 Y51H4A.1 lat-1 lin-2 F45E1.1 fbxb-77 F09G8.5 ZC443.2 pfn-1 sdz-10
F31B12.4 ipla-5 AH9.6 glb-15 nsf-1 Y110A2AL.4 F13E9.11 mif-4 tbc-7 nrsn-1 C09F5.3 Y54H5A.2 fbxb-37 acy-1 F57B7.2 ric-3 maph-1.1 pgal-1 ZC8.6 zig-8 T23F2.5 R13A5.15 F54E4.3 unc-76 F21D5.9
ubh-1 parg-2 fmi-1 F53F8.6 col-150 fbxb-105 T01C1.4 C55C3.8 plst-1 egl-21 sma-6 C54E10.6 T01G1.2 srv-24 cla-1 aex-3 F28E10.1 Y41G9A.6 nssp-30 T22B7.7 abhd-14 rabi-1 plx-2 C42D4.18 lrch-1
glb-23 C31H1.1 pam-1 rpy-1 F55C10.5 nex-1 calf-1 W04A8.4 his-41 unc-79 znf-474 pgp-3 sto-2 mfsd-6 Y43B11AL.1 lev-10 T05C12.1 acr-9 Y17G7B.22 jnk-1 nlp-53 T04F8.9 glb-6 kola-3 igcm-1
ZK1010.10 T19D12.6 glb-18 unc-53 eva-1 D2024.1 F09B9.5 clec-266 nlp-15 col-68 pgp-4 F39B2.3 acr-14 mec-12 pod-1 cyk-3 ngn-1 unc-2 Y59C2A.1 F38B6.3 ebp-2 stg-2 sol-1 dop-5 C01G10.15
sem-4 pbo-4 B0041.11 pmp-3 T02E9.5 F53A2.1 F58D5.3 sol-2 glb-33 cmk-1 fbxb-78 R04B3.2 C10A4.3 nca-2 ric-19 neto-1 npr-44 cdka-1 nssp-1 F38B6.6 lelo-3 tbc-18 twk-32 D2023.3 unc-69
F46B6.2 F36H1.11 cdd-2 mkk-4 C31H5.5 ubh-2 B0286.1 gpc-2 ubql-1 hinf-1 frm-2 lron-13 unc-38 hot-5 lron-3 lst-4 decr-1.3 nep-26 tbx-7 lgc-39 R07D5.2 tpan-1 K02E10.5 fbxb-7 C14B4.2
nlf-1 F35B12.10 npr-35 ugt-50 Y67A10A.7 srg-48 T28D6.4 crml-1 sprr-2 F56F10.2 C08G9.1 snt-4 ceh-12 myo-6 max-1 frm-8 unc-24 ZK721.3 C05C12.1 ZC132.9 aat-3 fkb-8 F17C8.3 cah-1 ncs-2
pes-7 Y106G6G.2 ZK673.11 hmg-11 kmo-2 F52B10.3 kcc-2 ocr-3 R04E5.7 clip-1 efn-2 arrd-25 ZK973.11 ZC487.1 nmtn-1 nssp-60 ugt-2 tsp-14 W02C12.2 hlh-16 mab-20 txt-19 C39F7.1 npr-17 tmed-13
